GO term: xyloglucan 1,6-alpha-xylosidase activity
Species: Arabidopsis thaliana
Database: Gene Ontology annotations
Description: Catalysis of the hydrolysis of xyloglucan side chains so as to remove unsubstituted D-xylose residues attached to the glucose located at the non-reducing terminus.
Identifier: GO:0080176
Parent terms: is a hydrolase activity, hydrolyzing O-glycosyl compounds
Aspect: molecular function
Evidence codes: IDA direct assay

Genes annotated directly (1):
- XYL1 (alpha-xylosidase 1): enables, IDA PMID:20801759
